Gene set: Left 3mm regularity index 5163 raw
Species: Homo sapiens
Database: Enrichr library UK Biobank GWAS v1
Set type: genes mapped to variants associated with a trait
Resource: https://www.ukbiobank.ac.uk/tag/gwas/

Genes (98):
LHFPL3, SUB1, STIM1, ABL1, CCDC93, ARFIP2, PENK, ACTRT1, PDE3A, CSNK1G3, MBP, WDFY1, FAM78A, OLFM2, PLA2G4C, MARCKS, PPP2R3A, DPP10, PAPPA, DLX6, FREM3, FCHSD2, SPG7, SMC1B, LTN1,
NRK, TUSC3, CCDC178, ACTR3, FARS2, PRR32, DET1, NTNG2, CACNA1C, POGK, SEC23A, BMPR1B, LINC00908, TOMM20, NHS, TSPEAR-AS1, PADI2, MSLNL, NDC80, RMI1, HS3ST1, GPR101, EPHA7, EDEM1, BRINP3,
SOX14, HACE1, AFF3, RORA, NOCT, SLC35G2, DBH, CREB5, ATE1, CCL11, RHOJ, RBFOX1, GRIK1, GSC, PTPRK, SLC7A14, FRG1, OSR1, ZC3H7B, RPS24, NOVA1, LARS2, GRIK2, PSIP1, CDH9,
TAAR6, GALNT17, MAP7, LINC01619, GZMB, ARHGEF10, TBX18, TARBP1, KCNQ3, DUOXA1, SPN, FAR1, IGFBP7, G2E3, PCDH10, ADAM10, EHMT1, NR3C1, GALK2, HTR1E, SYMPK, PIK3C3, CPXCR1
